Organism: Mus musculus
Source: TFLink, small- and large-scale evidence (part 2 of 2)

Targets, continued:
Mpped1, Mpped2, Mpv17l2, Mpz, Mrap, Mras, Mrgprb3, Mrgprf, Mrgprh, Mri1, Mrm1, Mrnip, Mroh5, Mroh8, Mrpl11, Mrpl12, Mrpl13, Mrpl15, Mrpl16, Mrpl17, Mrpl18, Mrpl19, Mrpl20, Mrpl21, Mrpl28,
Mrpl3, Mrpl30, Mrpl32, Mrpl33, Mrpl37, Mrpl38, Mrpl40, Mrpl41, Mrpl42, Mrpl44, Mrpl48, Mrpl51, Mrpl52, Mrpl57, Mrpl58, Mrps11, Mrps15, Mrps18a, Mrps18c, Mrps22, Mrps27, Mrps31, Mrps33, Mrps34, Mrps35,
Mrps5, Mrps7, Mrrf, Mrto4, Msantd3, Msc, Msh2, Msh3, Msh4, Msh5, Msh6, Msl3, Mslnl, Msrb2, Msrb3, Mta1, Mta2, Mta3, Mtarc2, Mtbp, Mtch1, Mtch2, Mtcl1, Mtco2, Mtdh,
Mterf3, Mterf4, Mtf2, Mtfmt, Mtg1, Mtg2, Mthfr, Mtif2, Mtmr10, Mtmr2, Mtnd1, Mtnd2, Mtnd3, Mtnd4, Mtnd4l, Mtnd5, Mtnd6, Mtor, Mtpn, Mtr, Mtrf1l, Mtrr, Mtss1, Mttp, Mtus1,
Mtus2, Mtx1, Muc2, Muc21, Mucl2, Mup5, Mus81, Mvb12b, Mvk, Mxi1, Mxra8, Myadml2, Mycbp2, Mycn, Myg1, Myh10, Myh13, Myh14, Myl12b, Myl2, Myl4, Myl6, Mylip, Mylk3, Myo10,
Myo18a, Myo19, Myo1f, Myo3b, Myo6, Myo7a, Myocd, Myt1, N4bp2l1, Naa12, Naa15, Naa20, Naa25, Naa30, Naa38, Naa60, Naa80, Nabp1, Nabp2, Nacc2, Nadk, Naf1, Naglu, Nags, Nanp,
Nans, Nap1l1, Napa, Napepld, Narf, Nars2, Nat10, Nat8f1, Nat8l, Nav1, Nav2, Naxd, Naxe, Nbas, Nbea, Nbr1, Ncam1, Ncan, Ncapd2, Ncaph2, Ncbp1, Ncbp2, Ncdn, Nceh1, Ncf4,
Nck1, Nckap5, Nckipsd, Ncln, Ncmap, Ncoa2, Ncor2, Ncs1, Ndc1, Ndc80, Nde1, Ndel1, Ndor1, Ndrg3, Ndrg4, Ndufa10, Ndufa12, Ndufa13, Ndufa8, Ndufaf3, Ndufaf4, Ndufaf5, Ndufaf7, Ndufb10, Ndufb2,
Ndufb3, Ndufb5, Ndufb6, Ndufb8, Ndufc1, Ndufs1, Ndufs4, Ndufs5, Ndufs7, Ndufv2, Ndufv3, Nebl, Necab1, Necap2, Nedd4, Nedd8, Nedd9, Negr1, Neil3, Nek10, Nek2, Nek4, Nelfa, Nemf, Neu1,
Neu2, Neu4, Neurl2, Neurl4, Neurog1, Nf1, Nf2, Nfat5, Nfe2l2, Nfia, Nfic, Nfil3, Nfkb1, Nfkb2, Nfkbib, Nfkbid, Nfkbie, Nfkbil1, Nfkbiz, Nfs1, Nfx1, Nfyc, Ngdn, Ngly1, Nherf4,
Nhlrc1, Nhlrc2, Nhlrc3, Nhs, Niban1, Nicol1, Nif3l1, Nim1k, Nin, Ninl, Nipal3, Nipsnap2, Nisch, Nit2, Nkain3, Nkain4, Nkapd1, Nkapl, Nkiras1, Nkiras2, Nktr, Nkx2-3, Nkx2-5, Nle1, Nlgn1,
Nlrx1, Nmbr, Nme6, Nmi, Nmnat1, Nmnat3, Nmral1, Nmrk1, Nmt1, Nob1, Noct, Nod1, Nol4, Nol4l, Nol9, Nomo1, Nop14, Nop53, Nop56, Notch1, Noxo1, Npas2, Npat, Npcd, Npdc1,
Nphs1, Nploc4, Npm1, Npnt, Npr1, Nprl3, Nptxr, Nr1h3, Nr2c1, Nr2e3, Nr2f1, Nr3c2, Nr4a2, Nr4a3, Nrdc, Nrde2, Nrf1, Nrg1, Nrg3, Nrip1, Nrip3, Nrm, Nrros, Nrxn1, Nrxn2,
Nrxn3, Nsd2, Nsfl1c, Nsg1, Nsg2, Nsmaf, Nsmf, Nsrp1, Nsun2, Nsun3, Nsun7, Nt5c1a, Nt5c2, Nt5dc3, Nt5el, Ntm, Ntmt1, Ntn3, Ntng1, Ntrk2, Ntrk3, Nubp1, Nucleolin, Nudcd3, Nudt16,
Nudt19, Nudt22, Nudt3, Nudt5, Nudt6, Nudt9, Nuf2, Nufip2, Nup107, Nup133, Nup155, Nup205, Nup210, Nup214, Nup35, Nup37, Nup42, Nup54, Nup58, Nup62cl, Nup85, Nupr1, Nus1, Nusap1, Nutf2,
Nxf1, Oas1a, Oasl1, Oaz1, Oaz2, Obi1, Obscn, Obsl1, Ociad2, Odc1, Odf2, Odr4, Ofcc1, Ogdh, Ogfod1, Ogfod2, Ogfr, Ogg1, Ogt, Olfml2a, Olfml3, Olfr64, Omt2a, Opa1, Opalin,
Opcml, Oplah, Optn, Or10ad1b, Or10ak11, Or10ak16, Or10ak9, Or10c1, Or10g3b, Or2a5, Or2b11, Or3a4, Or4d2, Or5d39, Or9a7, Orai3, Orc3, Orc4, Orc5, Orc6, Osbp2, Oser1, Osgin2, Osmr, Ost4,
Ostf1, Ostm1, Otog, Otub1, Otub2, Otud4, Otud6b, Otx1, Oxa1l, Oxld1, Oxnad1, Oxr1, Oxsm, Oxsr1, P2rx3, P2rx4, P2ry1, P2ry12, P3h2, P3h3, P3h4, P4ha2, P4htm, Pabpc1, Pabpn1,
Pacsin1, Pacsin2, Padi4, Paf1, Pafah1b1, Pafah1b2, Pafah2, Paics, Paip1, Paip2b, Pak1ip1, Pak6, Pakap, Palb2, Palm3, Pam, Pan2, Pank1, Pank4, Panx1, Papola, Papss1, Paqr8, Pard3, Pard3b,
Park7, Parp11, Parp12, Parp16, Parp2, Parp3, Parp4, Parpbp, Parva, Parvb, Pate2, Patj, Pax2, Pax6, Paxbp1, Paxip1, Pbk, Pbld1, Pbld2, Pbx1, Pbx3, Pcbp1, Pcbp3, Pcca, Pcdh1,
Pcdh19, Pcdh7, Pcdh9, Pced1a, Pcgf2, Pcmt1, Pcmtd1, Pcmtd2, Pcna, Pcolce, Pcsk4, Pcsk7, Pcyox1, Pcyox1l, Pcyt2, Pdap1, Pdcd2, Pdcd5, Pdcl3, Pde10a, Pde1a, Pde1b, Pde4b, Pde4d, Pde4dip,
Pde7a, Pde7b, Pde8a, Pde8b, Pde9a, Pdf, Pdgfc, Pdgfd, Pdgfra, Pdia3, Pdia6, Pdik1l, Pdk2, Pdlim5, Pdp1, Pdrg1, Pds5b, Pdss2, Pdxp, Pdzd2, Pdzd7, Pdzd8, Pdzrn3, Peak1, Pear1,
Peds1, Peli1, Pelp1, Pemt, Pepd, Per2, Pex1, Pex11b, Pex12, Pex13, Pex14, Pex3, Pfdn5, Pfkfb1, Pfkfb2, Pfn2, Pfn3, Pfn4, Pgap2, Pgap4, Pgd, Pggt1b, Pgls, Pgm2, Pgrmc2,
Phc2, Pheta2, Phf12, Phf14, Phf19, Phf2, Phf20, Phf21a, Phf23, Phf24, Phip, Phkb, Phkg2, Phlda1, Phldb1, Phlpp2, Phospho2, Phox2b, Phrf1, Phtf1, Phyhip, Pi4ka, Pid1, Piezo1, Pigh,
Pigk, Pigl, Pigm, Pigq, Pigx, Pigz, Pih1d2, Pik3ap1, Pik3c2a, Pik3c2g, Pik3cd, Pik3ip1, Pik3r1, Pik3r4, Pin1rt1, Pink1, Pip4k2a, Pip5kl1, Pithd1, Pitpnb, Pitx2, Piwil4, Pjvk, Pkdcc, Pkhd1,
Pkia, Pkn3, Pknox2, Pkp1, Pkp4, Pla2g12b, Pla2g4a, Pla2g4e, Pla2g6, Plaa, Plaat5, Plag1, Plagl1, Plcb2, Plcd3, Plch1, Pld1, Pld3, Pld5, Plec, Plek, Plekha6, Plekha7, Plekha8, Plekhb1,
Plekhg6, Plekhm3, Plet1, Plin5, Plod3, Plpp5, Plpp7, Plppr5, Pls1, Plscr1, Plxdc2, Plxna2, Plxnb2, Pm20d2, Pnisr, Pnma2, Pno1, Pnpla2, Pnpla3, Pnpla7, Pnpo, Pnpt1, Pnrc1, Pnrc2, Podn,
Podxl2, Poglut1, Poglut2, Pola1, Pold1, Pold2, Poldip3, Pole, Pole3, Pole4, Polg, Polh, Poli, Polk, Poll, Polm, Polr1a, Polr1d, Polr1h, Polr1has, Polr2a, Polr2b, Polr2i, Polr2j, Polr2l,
Polr2m, Polr3b, Polr3d, Polr3e, Polr3f, Polr3g, Polr3gl, Pomgnt2, Pomp, Pomt1, Pomt2, Pop5, Pop7, Pou2af1, Pou2f1, Pou3f1, Pou4f1, Pou6f1, Ppa2, Ppara, Ppargc1a, Ppat, Ppcs, Ppdpf, Ppfia1,
Ppfia4, Ppfibp1, Pphln1, Ppid, Ppig, Ppil1, Ppil2, Ppil3, Ppil4, Ppil6, Ppip5k1, Ppm1a, Ppm1d, Ppm1e, Ppm1g, Ppm1h, Ppm1k, Ppm1l, Ppp1cc, Ppp1r12a, Ppp1r13b, Ppp1r1b, Ppp1r1c, Ppp1r2, Ppp1r26,
Ppp1r35, Ppp1r37, Ppp1r3e, Ppp1r42, Ppp1r9a, Ppp1r9b, Ppp2r1b, Ppp2r2b, Ppp2r3a, Ppp2r3d, Ppp2r5a, Ppp2r5c, Ppp2r5e, Ppp3ca, Ppp3r2, Ppp4r1, Ppp4r2, Ppp4r3b, Ppp5c, Ppp6r1, Ppwd1, Pqbp1, Pradc1, Prcc, Prcp,
Prdm14, Prdm15, Prdm6, Prdx2, Prdx5, Prdx6, Preb, Prelid1, Prep, Prepl, Prex1, Prickle1, Prim2, Prima1, Prkab1, Prkaca, Prkacb, Prkag2, Prkar1a, Prkar2a, Prkar2b, Prkcb, Prkcd, Prkce, Prkcq,
Prkcz, Prkdc, Prkrip1, Prlhr, Prmt2, Prmt5, Prob1, Prodh, Prodh2, Prokr2, Prom2, Prorp, Proser1, Proser2, Proser3, Prox1, Prpf18, Prpf19, Prpf38a, Prpf38b, Prpf4, Prpf40a, Prpf6, Prpf8, Prr14,
Prr14l, Prr22, Prr3, Prrc2b, Prrg3, Prrg4, Prrt1b, Prrt3, Prss23, Prss27, Prss33, Prss38, Prss41, Prss8, Prune2, Prxl2a, Prxl2b, Psap, Psd3, Psma1, Psma4, Psma5, Psma6, Psma7, Psmb3,
Psmb4, Psmb7, Psmb8, Psmb9, Psmc1, Psmc3, Psmc3ip, Psmc6, Psmd1, Psmd11, Psmd12, Psmd2, Psmd5, Psmd7, Psme2, Psme3ip1, Psme4, Psmf1, Psmg1, Psmg2, Psmg3, Psph, Ptbp3, Ptcd2, Ptcd3,
Ptcra, Ptges2, Ptges3l, Ptgfrn, Pthlh, Ptk2, Ptma, Ptms, Ptov1, Ptp4a2, Ptpn11, Ptpn13, Ptpn21, Ptpn23, Ptpn3, Ptpn4, Ptpn5, Ptpn6, Ptprb, Ptprd, Ptprn2, Ptpro, Ptpru, Ptrh1, Pttg1ip,
Pum3, Pura, Purg, Pus1, Pus10, Pus7, Pus7l, Pwwp2b, Pwwp3a, Pxdc1, Pxdn, Pxmp2, Pxn, Pxylp1, Pycr2, Pygb, Pym1, Pyurf, Qars1, Qdpr, Qki, Qng1, Qrfprl, Qrich1, Qrich2,
Qtrt1, R3hcc1, R3hcc1l, R3hdm2, Rab10, Rab11a, Rab11fip2, Rab11fip5, Rab12, Rab15, Rab18, Rab19, Rab1a, Rab21, Rab23, Rab24, Rab26, Rab30, Rab33a, Rab35, Rab36, Rab3a, Rab3b, Rab3gap2, Rab44,
Rab4b, Rab5c, Rab6a, Rab8a, Rabgap1, Rabggta, Rabggtb, Rabif, Rabl2, Rabl6, Rad1, Rad17, Rad18, Rad50, Rad51ap1, Rad51b, Rad51c, Rad52, Rad54l2, Rad9b, Radx, Rae1, Raf1, Ralgps2, Raly,
Ramac, Ramacl, Ran, Ranbp1, Ranbp17, Ranbp2, Ranbp3l, Ranbp6, Ranbp9, Rap1b, Rap1gap, Rap2a, Rap2c, Rapgef2, Rapgef3, Rapgefl1, Rars1, Rars2, Rasa1, Rasa2, Rasal2, Rasef, Rasgef1a, Rasgef1b, Rasgrf2,
Rasgrp2, Rasl11a, Rasl11b, Rasl2-9, Rassf1, Rassf2, Rassf5, Rassf8, Rb1cc1, Rbak, Rbbp4, Rbbp5, Rbbp6, Rbbp8, Rbck1, Rbis, Rbks, Rbl1, Rbm12b1, Rbm14, Rbm15, Rbm15b, Rbm17, Rbm18, Rbm19,
Rbm20, Rbm25, Rbm26, Rbm27, Rbm33, Rbm34, Rbm38, Rbm39, Rbm43, Rbm46, Rbm47, Rbm48, Rbm5, Rbm8a, Rbmxl1, Rbpj, Rbsn, Rcan3, Rcbtb1, Rcbtb2, Rcc1, Rcc2, Rccd1, Rce1, Rchy1,
Rcor1, Rcsd1, Rdh10, Recql, Reep3, Reep6, Rela, Rell2, Relt, Repin1, Reps1, Rere, Resf1, Rest, Rexo1, Rexo4, Rfc4, Rfc5, Rfesd, Rfk, Rft1, Rftn1, Rfx2, Rfx7, Rfxap,
Rgl1, Rgl2, Rgs12, Rgs2, Rgs3, Rgs6, Rgs8, Rhbdd1, Rhbdf2, Rhbdl1, Rhd, Rhobtb1, Rhod, Rhof, Rhog, Rhoh, Rhot1, Rhot2, Rhpn1, Ric1, Ric3, Ric8a, Rictor, Rida, Rilpl1,
Rimbp2, Rimklb, Rims1, Rims2, Rin2, Rin3, Rint1, Riok2, Riox1, Ripk1, Ripk4, Ripor3, Rita1, Rmdn1, Rmdn3, Rmi1, Rmi2, Rmnd5a, Rnaseh2a, Rnaseh2b, Rnaseh2c, Rnd2, Rnf10, Rnf103, Rnf121,
Rnf123, Rnf13, Rnf138, Rnf141, Rnf144b, Rnf157, Rnf169, Rnf17, Rnf170, Rnf183, Rnf185, Rnf187, Rnf19b, Rnf214, Rnf215, Rnf217, Rnf220, Rnf25, Rnf31, Rnf32, Rnf38, Rnf39, Rnf4, Rnf40, Rnf44,
Rnf6, Rnf7l, Rnf8, Rnft2, Rnmt, Rnpc3, Rnpep, Rnps1, Ro60, Robo2, Rock1, Rock2, Romo1, Ror1, Rorc, Rpa3, Rpe, Rpgrip1l, Rpl10, Rpl10l, Rpl11, Rpl13, Rpl14, Rpl15, Rpl18,
Rpl18a, Rpl19, Rpl21, Rpl22, Rpl22l1, Rpl24, Rpl26, Rpl27, Rpl27rt, Rpl29, Rpl3, Rpl32, Rpl36a, Rpl37, Rpl4, Rpl41, Rpl5, Rpl7, Rpl7a, Rpl9, Rpn2, Rpp21, Rpp38, Rprd2, Rps10,
Rps14, Rps15, Rps15a, Rps17, Rps18, Rps19bp1, Rps23, Rps23rg1, Rps25, Rps27a, Rps3, Rps5, Rps6, Rps6ka5, Rps6kb1, Rps8, Rptor, Rpusd1, Rpusd3, Rpusd4, Rraga, Rragb, Rrbp1, Rreb1, Rrm1,
Rrm2b, Rrp15, Rrp8, Rrp9, Rsad1, Rsbn1, Rsl1, Rsl24d1, Rsph6a, Rspry1, Rsrc1, Rsrp1, Rtca, Rtcb, Rtel1, Rtf2, Rtkn, Rtl6, Rtl8c, Rtn4rl2, Rtp1, Rubcn, Rufy2, Runx1t1, Runx3,
Rusc1, Rusf1, Ruvbl2, Rwdd2b, Rwdd3, Rxra, Rxrb, Rxylt1, Ryk, S100a16, S100a3, S100a4, S100pbp, Saal1, Sack1d, Sack1f, Sacm1l, Sacs, Sae1, Sall4, Samd11, Samd15, Samd4, Samd8, Samhd1,
Sap30l, Sardh, Sart1, Sart3, Sash1, Sass6, Satb1, Satb2, Saysd1, Sbds, Sbno1, Sbspon, Scaf8, Scarb1, Scfd1, Scfd2, Scg3, Schip1, Scmh1, Scml4, Scn5a, Scn8a, Scnn1b, Scrib, Scrn3,
Scrt1, Scube3, Scyl1, Sdad1, Sdc1, Sdccag8, Sde2, Sdf4, Sdhaf2, Sdhc, Sdk2, Sds, Sec11c, Sec14l3, Sec16a, Sec16b, Sec23b, Sec24a, Sec31a, Sec31b, Sec61a2, Sec61b, Sec62, Secisbp2, Sel1l,
Sel1l3, Selenof, Selenoi, Selenoo, Selenow, Sem1, Sema3b, Sema3d, Sema3f, Sema3g, Sema4a, Sema4b, Sema4c, Sema5b, Sema6a, Sema6b, Sema6d, Senp1, Senp3, Senp5, Senp6, Sephs1, Sephs2, Septin1, Septin11,
Septin2, Septin4, Septin7, Septin8, Septin9, Serbp1, Serf1, Sergef, Serinc1, Serinc3, Serpina3f, Serpinb1a, Serpinf1, Sertad2, Sesn1, Set, Setd2, Setd6, Setd7, Setdb2, Setx, Sez6l2, Sf1, Sf3a1, Sf3a2,
Sf3a3, Sf3b1, Sf3b4, Sfi1, Sfmbt1, Sfpq, Sfr1, Sfrp2, Sfrp4, Sfswap, Sfxn2, Sfxn3, Sfxn5, Sgce, Sgf29, Sgk1, Sgk2, Sgms1, Sgms2, Sgpp2, Sgsh, Sgsm1, Sgsm3, Sgtb, Sh2b1,
Sh2b2, Sh2b3, Sh2d4a, Sh2d5, Sh3bp1, Sh3bp2, Sh3bp5, Sh3gl2, Sh3gl3, Sh3glb2, Shank1, Shank3, Sharpin, Shb, Shc1, Shc3, Shc4, Shd, Shisa7, Shkbp1, Shld2, Shmt1, Shoc2, Shox2, Shq1,
Siglec5, Sigmar1, Sik2, Sin3a, Sinhcaf, Sipa1, Sipa1l1, Sipa1l3, Siral2, Sirt2, Sirt6, Ska3, Skic3, Skp1, Slain1, Slain2, Slbp, Slc10a7, Slc11a1, Slc12a5, Slc13a3, Slc15a5, Slc16a1, Slc16a2, Slc16a3,
Slc17a6, Slc17a8, Slc18a3, Slc18b1, Slc19a2, Slc1a3, Slc1a4, Slc1a5, Slc20a1, Slc22a12, Slc22a15, Slc23a4, Slc24a3, Slc24a4, Slc25a12, Slc25a22, Slc25a25, Slc25a28, Slc25a29, Slc25a32, Slc25a39, Slc25a46, Slc25a48, Slc25a51, Slc25a53,
Slc26a11, Slc27a2, Slc27a6, Slc29a4, Slc2a10, Slc2a3, Slc2a4, Slc30a1, Slc30a3, Slc30a6, Slc30a7, Slc31a1, Slc33a1, Slc35a1, Slc35a3, Slc35a4, Slc35a5, Slc35b1, Slc35b4, Slc35c1, Slc35d1, Slc35e1, Slc35e2, Slc35f4, Slc35f5,
Slc35f6, Slc36a1, Slc37a2, Slc39a11, Slc39a13, Slc39a3, Slc39a6, Slc39a7, Slc41a2, Slc43a2, Slc44a3, Slc44a5, Slc46a3, Slc4a1ap, Slc4a2, Slc4a4, Slc52a2, Slc5a11, Slc5a6, Slc5a9, Slc60a2a, Slc60a2c, Slc66a1, Slc66a2, Slc68a1,
Slc68a2, Slc6a15, Slc6a16, Slc6a17, Slc6a2, Slc6a20a, Slc6a20b, Slc6a6, Slc6a9, Slc7a1, Slc7a6, Slc8a3, Slc8b1, Slc9a3, Slc9a7, Slc9a8, Slco3a1, Slco4a1, Slco5a1, Slf1, Slf2, Slit3, Slitrk3, Slmap, Sltm,
Slurp1, Slx4ip, Smad3, Smad4, Smad7, Smap1, Smap2, Smarcad1, Smarcb1, Smarcc1, Smarcc2, Smarcd2, Smarcd3, Smc2, Smc6, Smco4, Smcr8, Smdt1, Smg1, Smg5, Smg6, Smim10l1, Smim14, Smim29, Smim8,
Smpd2, Smpd4, Smu1, Smurf1, Smyd2, Smyd3, Snai1, Snap29, Snap91, Snapc3, Snca, Snd1, Sned1, Snhg11, Snrk, Snrnp200, Snrnp35, Snrnp40, Snrnp70, Snrpa, Snrpb, Snrpd3, Snrpe, Snrpg, Snta1,
Sntb1, Sntg1, Snupn, Snx14, Snx15, Snx17, Snx21, Snx25, Snx3, Snx32, Sobp, Socs2, Socs4, Sod1, Son, Sorbs2, Sorbs3, Sorcs1, Sorcs2, Sord, Sorl1, Sos1, Sos2, Sowahb, Sox5,
Sox6, Sox7, Sox8, Sp1, Sp140l2, Sp3, Sp6, Sp9, Spaca3, Spaca4, Spag4, Spag5, Spag6, Spag7, Spag9, Sparcl1, Spart, Spata3, Spata31d1e, Spata31e2, Spata6l, Spata7, Spats1, Spc24, Spc25,
Spdye4b, Spdye4c, Specc1, Spg11, Spg7, Sphk1, Sphk2, Spi1, Spidr, Spink10, Spint1, Spns1, Spns2, Spo11, Spock1, Spon1, Spop, Spout1, Sppl2a, Spred1, Spring1, Sprtn, Spry1, Spryd3, Spsb1,
Sptan1, Sptbn1, Sptbn4, Spty2d1, Sqstm1, Srd5a1, Srebf1, Srfbp1, Srgap3, Srl, Srp19, Srp68, Srp9, Srpk1, Srpk3, Srr, Srrd, Srrt, Srsf1, Srsf11, Srsf2, Srsf3, Srsf5, Srsf6, Ss18l1,
Ssb, Ssbp1, Ssbp2, Ssbp3, Ssbp4, Ssmem1, Ssna1, Sspn, Ssr2, Ssrp1, Sstr4, Ssu72, St13, St18, St3gal3, St3gal5, St6gal1, St6gal2, St6galnac3, St6galnac4, St6galnac6, St7, Stab1, Stac2, Stag1,
Stag3, Stam, Stam2, Stard10, Stard3, Stard4, Stard5, Stard7, Stard9, Stc2, Steap2, Stim2, Stk11, Stk3, Stk33, Stk36, Stk38, Stmnd1, Stom, Stoml1, Ston2, Stox1, Stox2, Stpg1, Stpg2,
Stpg4, Stra6, Stra6l, Strip1, Strip2, Strn3, Stub1, Stx11, Stx16, Stx18, Stx4a, Stx5a, Stx6, Stxbp4, Stxbp5, Stxbp6, Sub1, Sucla2, Suclg1, Suds3, Sugct, Sugp1, Sugp2, Sugt1, Sulf1,
Sulf2, Sumo1, Sun1, Sun3, Suox, Supt16, Supt3, Supt6, Supt7l, Supv3l1, Susd1, Suz12, Sv2a, Sv2b, Svil, Svop, Svopl, Swap70, Swt1, Sycp2, Sycp3, Syde2, Syk, Syn1, Syn2,
Syncrip, Syngap1, Syngr2, Synj2, Synj2bp, Synpr, Syp, Sypl1, Sys1, Syt7, Syvn1, Tac1, Tacc3, Tacr2, Tada2a, Tada2b, Taf13, Taf1b, Taf1c, Taf5, Taf5l, Taf9, Tafa2, Tafa3, Tagln3,
Tamm41, Tanc2, Tango2, Taok2, Taok3, Tapbp, Tapt1, Tarbp2, Tardbp, Tars2, Tas1r1, Tas1r3, Tasor, Tasp1, Tatdn2, Tax1bp1, Tax1bp3, Tbata, Tbc1d10b, Tbc1d2, Tbc1d22a, Tbc1d24, Tbc1d4, Tbc1d7, Tbc1d9,
Tbc1d9b, Tbca, Tbcb, Tbccd1, Tbce, Tbcel, Tbck, Tbk1, Tbkbp1, Tbl1x, Tbl1xr1, Tbl2, Tbl3, Tbpl1, Tbr1, Tbrg4, Tbx1, Tbx3, Tc2n, Tcea1, Tcea2, Tceal8, Tceanc2, Tcf12, Tcf24,
Tcf3, Tcf4, Tchp, Tcirg1, Tcn2, Tcp1, Tcte2, Tctn3, Tdg, Tdh, Tdp2, Tdpoz4, Tdrd12, Tdrd3, Tdrd7, Tdrd9, Tdrkh, Tdrp, Tead2, Tecpr2, Tedc2, Teddm2, Tef, Tekt2, Telo2,
Ten1, Tenm2, Tenm3, Tenm4, Tent2, Tent4a, Tent4b, Tent5a, Terf2, Tesk1, Tesmin, Tet1, Tet3, Tex14, Tex264, Tex30, Tex54, Tex9, Tfap2c, Tfb2m, Tfcp2l1, Tfdp1, Tfe3, Tfg, Tfpi2,
Tfr2, Tgfa, Tgfb1, Tgfb2, Tgfbr3l, Tgfbrap1, Tgif1, Tgm1, Tgm6, Tgs1, Tha1, Thada, Thap12, Thap7, Thbs3, Thg1l, Thop1, Thra, Thrap3, Thrb, Thsd7a, Thtpa, Tial1, Tiam1, Ticam2,
Tifa, Tigd5, Timm17a, Timm17b, Timm22, Timm29, Timm8a1, Tinf2, Tiparp, Tjp1, Tk1, Tkt, Tlcd1, Tle1, Tle3, Tlk2, Tll2, Tln1, Tlx2, Tlx3, Tm2d1, Tm2d2, Tm7sf2, Tm7sf3, Tm9sf1,
Tm9sf2, Tm9sf3, Tmbim1, Tmbim4, Tmc6, Tmc8, Tmcc1, Tmcc2, Tmcc3, Tmco1, Tmed2, Tmed3, Tmed5, Tmed9, Tmeff1, Tmem106a, Tmem106b, Tmem107, Tmem116, Tmem119, Tmem121b, Tmem126a, Tmem128, Tmem129, Tmem130,
Tmem131, Tmem132a, Tmem132e, Tmem135, Tmem141, Tmem144, Tmem150a, Tmem163, Tmem164, Tmem167b, Tmem168, Tmem169, Tmem170b, Tmem175, Tmem176a, Tmem176b, Tmem178b, Tmem179, Tmem184a, Tmem184b, Tmem184c, Tmem19, Tmem201, Tmem203, Tmem210,
Tmem222, Tmem223, Tmem229b, Tmem230, Tmem232, Tmem240, Tmem242, Tmem247, Tmem25, Tmem258, Tmem260, Tmem266, Tmem267, Tmem268, Tmem41b, Tmem42, Tmem44, Tmem54, Tmem59, Tmem62, Tmem63b, Tmem68, Tmem70, Tmem79, Tmem80,
Tmem87a, Tmem87b, Tmem94, Tmem9b, Tmf1, Tmigd1, Tmod1, Tmod2, Tmprss7, Tmsb10, Tmtc2, Tmtc4, Tmx3, Tnfaip2, Tnfaip3, Tnfaip6, Tnfaip8, Tnfaip8l2, Tnfrsf11b, Tnfrsf1a, Tnfrsf21, Tnfrsf9, Tnik, Tnip2, Tnni1,
Tnni3, Tnnt1, Tnnt2, Tnpo1, Tnpo3, Tnrc6c, Tns1, Tob1, Tob2, Tomm7, Tomt, Top3a, Top6bl, Topaz1, Tor1aip1, Tor1aip2, Tor2a, Tor3a, Tox2, Tpbg, Tpcn1, Tpcn2, Tpd52l1, Tpd52l2, Tpgs2,
Tph1, Tpi1, Tpk1, Tpm1, Tpm3, Tpp2, Tppp, Tppp2, Tprg1l, Tpst2, Tra2b, Trabd, Traf1, Traf5, Traf6, Traip, Trak1, Trak2, Tram2, Trap1, Trappc13, Trappc6b, Trappc9, Trav10n, Trex1,
Trf, Trhde, Triap1, Trib2, Trim17, Trim2, Trim23, Trim25, Trim28, Trim3, Trim36, Trim37, Trim41, Trim44, Trim47, Trim58, Trim7, Trim9, Trio, Trip11, Trip12, Trip4, Trit1, Trmo, Trmt1,
Trmt10a, Trmt11, Trmt112, Trmt13, Trmt2a, Trmu, Trnau1ap, Trnt1, Tro, Trp53bp1, Trp53rkb, Trp73, Trpc2, Trpc4, Trpc4ap, Trpm1, Trpm4, Trpm7, Trpm8, Trpt1, Trpv2, Trrap, Trub1, Tsc1, Tsc22d2,
Tsen15, Tsen34, Tsen54, Tsfm, Tsg101, Tshz2, Tslp, Tsn, Tsnax, Tspan13, Tspan2, Tspan31, Tspan33, Tspan4, Tsr3, Tstd2, Ttbk2, Ttc1, Ttc16, Ttc21b, Ttc22, Ttc23l, Ttc24, Ttc28, Ttc29,
Ttc33, Ttc34, Ttc39a, Ttc39d, Ttc4, Ttc6, Ttc9, Ttc9c, Ttf1, Ttf2, Ttk, Ttll12, Ttll13, Ttll7, Tuba4a, Tubb2a, Tubb5, Tubd1, Tube1, Tubgcp2, Tubgcp4, Tulp3, Tut1, Tut4, Tut7,
Txk, Txndc11, Txndc15, Txndc16, Txndc9, Txnl4a, Txnrd2, Tyms, Tyro3, Tyrobp, Tyw1, Tyw3, Tyw5, U2af2, U2surp, Uap1, Uba6, Uba7, Ubac1, Ubac2, Ubald1, Ubap2, Ubash3b, Ubb, Ubc,
Ube2a, Ube2d2a, Ube2d3, Ube2e2, Ube2i, Ube2j1, Ube2j2, Ube2l3, Ube2n, Ube2o, Ube2q1, Ube2w, Ube3a, Ube3c, Ube4b, Ubn1, Ubn2, Ubox5, Ubqln5, Ubr4, Ubr7, Ubtfl1, Uck2, Uckl1, Ucp2,
Ufd1, Ufl1, Ufm1, Ufsp2, Ugdh, Uggt1, Ugt8a, Uhrf1, Uhrf2, Uimc1, Ulk1, Ulk2, Ulk3, Umad1, Umps, Unc13b, Unc13c, Unc50, Unc5a, Unc5b, Unk, Unkl, Upf1, Uqcc1, Uqcrb,
Uqcrc2, Urb1, Urb2, Urgcp, Urm1, Urod, Uros, Usb1, Usf1, Ush1g, Uso1, Usp1, Usp10, Usp12, Usp19, Usp2, Usp28, Usp29, Usp3, Usp31, Usp36, Usp39, Usp4, Usp42, Usp43,
Usp49, Usp5, Usp6nl, Usp8, Ust, Utp14b, Utp15, Utp25, Utp3, Utp4, Uvssa, Uxs1, Vac14, Vangl1, Vangl2, Vars1, Vat1l, Vav2, Vav3, Vdac1, Vdac2, Vdr, Veph1, Vgf, Vgll2,
Vgll3, Vgll4, Vhl, Vill, Vim, Vipr2, Vldlr, Vma22, Vmn1r4, Vopp1, Vpreb1a, Vps13b, Vps16, Vps25, Vps26a, Vps28, Vps29, Vps33a, Vps37a, Vps39, Vps45, Vps51, Vps52, Vps53, Vps72,
Vps9d1, Vrk2, Vrk3, Vsig10, Vstm2a, Vstm2b, Vta1, Vti1a, Vti1b, Vwa7, Vwa8, Vwc2, Vwf, Wapl, Wars1, Wasf1, Wasf2, Washc1, Washc2, Wbp1, Wbp11, Wbp2nl, Wdfy1, Wdhd1, Wdpcp,
Wdr11, Wdr17, Wdr25, Wdr26, Wdr3, Wdr31, Wdr4, Wdr41, Wdr43, Wdr45b, Wdr48, Wdr5, Wdr53, Wdr7, Wdr70, Wdr76, Wdr90, Wdtc1, Wee1, Wfs1, Whamm, Whrn, Wipf2, Wnk1, Wnk2,
Wnt2b, Wnt7a, Wnt7b, Wrap73, Wrn, Wsb1, Wscd1, Wscd2, Wtap, Wwc2, Wwox, Wwp1, Xbp1, Xkr4, Xkr5, Xkr6, Xndc1, Xntrpc, Xpnpep1, Xpnpep3, Xpo4, Xpo5, Xpo6, Xpo7, Xrcc3,
Xrcc6, Xrn1, Xrn2, Xtbd1, Xylt2, Yap1, Yars2, Ydjc, Yipf1, Yipf2, Yjefn3, Ylpm1, Ypel2, Ythdf2, Ythdf3, Ywhae, Zap70, Zbed3, Zbed4, Zbed6, Zbtb1, Zbtb11, Zbtb17, Zbtb2, Zbtb20,
Zbtb21, Zbtb22, Zbtb25, Zbtb26, Zbtb34, Zbtb35, Zbtb37, Zbtb4, Zbtb45, Zbtb46, Zbtb48, Zbtb5, Zbtb6, Zbtb7b, Zbtb8os, Zc3h11a, Zc3h12c, Zc3h15, Zc3h3, Zc3h4, Zc3h6, Zc3h7a, Zc3hav1, Zcchc13, Zcchc14,
Zcchc17, Zcchc18, Zcchc2, Zcchc4, Zcchc8, Zcchc9, Zcrb1, Zcwpw1, Zdhhc14, Zdhhc18, Zdhhc2, Zdhhc20, Zdhhc21, Zdhhc23, Zdhhc3, Zdhhc5, Zdhhc6, Zdhhc7, Zdhhc8, Zeb1, Zeb2, Zer1, Zfand1, Zfand5, Zfat,
Zfc3h1, Zfhx3, Zfp101, Zfp106, Zfp112, Zfp113, Zfp12, Zfp128, Zfp142, Zfp146, Zfp148, Zfp184, Zfp248, Zfp263, Zfp266, Zfp276, Zfp277, Zfp280b, Zfp280d, Zfp282, Zfp287, Zfp292, Zfp3, Zfp322a, Zfp324,
Zfp326, Zfp329, Zfp334, Zfp335, Zfp354b, Zfp354c, Zfp367, Zfp369, Zfp382, Zfp408, Zfp414, Zfp422, Zfp423, Zfp444, Zfp451, Zfp457, Zfp507, Zfp513, Zfp516, Zfp518a, Zfp518b, Zfp532, Zfp536, Zfp560, Zfp57,
Zfp579, Zfp583, Zfp592, Zfp593, Zfp593os, Zfp597, Zfp60, Zfp609, Zfp62, Zfp637, Zfp646, Zfp661, Zfp668, Zfp672, Zfp689, Zfp69, Zfp691, Zfp697, Zfp7, Zfp708, Zfp709, Zfp715, Zfp740, Zfp763, Zfp768,
Zfp771, Zfp777, Zfp781a, Zfp800, Zfp82, Zfp820, Zfp827, Zfp830, Zfp84, Zfp846, Zfp850, Zfp866, Zfp882, Zfp9, Zfp936, Zfp948, Zfp950, Zfp959, Zfp963, Zfp975, Zfp981, Zfp985, Zfpm1, Zfyve16, Zfyve26,
Zfyve27, Zgpat, Zhx1, Zhx2, Zic4, Zkscan16, Zkscan2, Zkscan8, Zmat3, Zmiz1, Zmpste24, Zmym5, Zmym6, Zmynd11, Zmynd12, Zmynd15, Zmynd8, Znhit1, Znrf2, Znrf3, Zpr1, Zranb2, Zranb3, Zrsr2-ps1, Zscan10,
Zscan25, Zscan29, Zscan30, Zswim6, Zswim8, Zwint, Zyx

Transcription factor: Znf24 (zinc finger protein 24)
